FBXL20 (Homo sapiens): relations recorded in MSigDB transcription factor motif sets

FBXL20 has its expression controlled by AHR; BPTF; EGR2; FOXO4; MAZ; MTF1; MYOG; NF1; PITX2; RREB1; SOX9; SPI1; TCF12; TCF3; TFDP1; VDR; ZIC3.